GO term: positive regulation of TORC1 signaling
Species: Caenorhabditis elegans
Database: Gene Ontology annotations
Description: Any process that activates or increases the frequency, rate or extent of TORC1 signaling.
Identifier: GO:1904263
Synonyms: positive regulation of TORC1 signal transduction; up regulation of TORC1 signal transduction; up regulation of TORC1 signaling; up-regulation of TORC1 signal transduction; up-regulation of TORC1 signaling; upregulation of TORC1 signal transduction
Parent terms: is a positive regulation of TOR signaling; is a regulation of TORC1 signaling
Regulates: positively regulates TORC1 signaling
Aspect: biological process
Evidence codes: IBA biological aspect of ancestor; IMP mutant phenotype; ISS sequence or structural similarity

Genes annotated directly (2):
- mel-26 (Protein maternal effect lethal 26;Protein roadkill): involved in, IMP PMID:29769719; ISS
- cyk-3 (Ubiquitin carboxyl-terminal hydrolase cyk-3): involved in, IMP PMID:36476874

Genes annotated directly: involved in, IBA (13):
- F39C12.1 (GATOR2 complex protein MIO zinc-ribbon like domain-containing protein)
- flcn-1 (Folliculin;Folliculin DENN domain-containing protein;UDENN FLCN/SMCR8-type domain-containing protein)
- lmtr-2 (Ragulator complex protein LAMTOR2 homolog)
- lmtr-3 (Late endosomal/lysosomal adaptor and MAPK and MTOR activator 5)
- lmtr-5 (Late endosomal/lysosomal adaptor and MAPK and MTOR activator 5)
- npp-18 (Nucleoporin SEH1)
- otub-4 (ubiquitinyl hydrolase 1)
- prk-2 (Serine/threonine-protein kinase prk-2)
- raga-1 (GTP-binding protein)
- ragc-1 (Ras-related GTP-binding protein C)
- rheb-1 (GTP-binding protein Rheb homolog 1)
- T26C12.3 (RING-type domain-containing protein)
- wac-1.1 (WW domain-containing protein)
